Organism: Mus musculus
Source: miEAA, GO Annotations indirect mature

microRNAs (35):
- mmu-let-7b-5p
- mmu-miR-1199-5p
- mmu-miR-136-5p
- mmu-miR-17-5p
- mmu-miR-204-5p
- mmu-miR-210-3p
- mmu-miR-211-5p
- mmu-miR-216a-5p
- mmu-miR-216b-5p
- mmu-miR-21a-5p
- mmu-miR-3065-5p
- mmu-miR-31-5p
- mmu-miR-329-3p
- mmu-miR-340-5p
- mmu-miR-343
- mmu-miR-3473c
- mmu-miR-362-3p
- mmu-miR-362-5p
- mmu-miR-466d-5p
- mmu-miR-466f
- mmu-miR-466h-5p
- mmu-miR-466i-3p
- mmu-miR-466i-5p
- mmu-miR-466j
- mmu-miR-466k
- mmu-miR-466l-5p
- mmu-miR-466m-5p
- mmu-miR-466n-5p
- mmu-miR-5123
- mmu-miR-590-5p
- mmu-miR-592-5p
- mmu-miR-669b-5p
- mmu-miR-669m-5p
- mmu-miR-669n
- mmu-miR-709

microRNA set: cell-substrate junction (GO:0030055)
